Organism: Xenopus laevis
Source: Alliance of Genome Resources disease annotations
Evidence codes: IEA electronic annotation

Associated genes (2):
- abat.L (4-aminobutyrate aminotransferase L homeolog): implicated via orthology, IEA based on ABAT (Hsa)
- abat.S (4-aminobutyrate aminotransferase S homeolog): implicated via orthology, IEA based on ABAT (Hsa)

Disease: GABA aminotransferase deficiency
A gamma-amino butyric acid metabolism disorder that is characterized by a defect in the gene coding for gamma-aminobutyrate transaminase, which is responsible for catabolism of gamma-aminobutyric acid (GABA), an important, mostly inhibitory neurotransmitter in the central nervous system, into succinic semialdehyde.
Identifier: DOID:0060174
Synonyms: 4 alpha aminobutyrate transaminase deficiency; GABA-transaminase deficiency; Gamma aminobutyrate transaminase deficiency; gamma aminobutyric acid transaminase deficiency; gamma-amino butyric acid transaminase deficiency
Parent terms: is a gamma-amino butyric acid metabolism disorder; is a amino acid metabolic disorder
